Organism: Homo sapiens
Source: KEA3, HIPPIE library
Content: binding partners from HIPPIE

Interacting proteins (17):
SRC, HSP90AB1, GOLT1B, CBLB, CDC37, COL3A1, RNF4, APP, NEK4, CDH2, ELAVL1, HSP90AA1, SHC1, HAVCR1, COL1A1, NTRK1, CDH1

Kinase: DDR2 (discoidin domain receptor tyrosine kinase 2)
